# mitochondrial outer membrane translocase complex assembly

Organism: Arabidopsis thaliana
Source: Gene Ontology annotations
Aspect: biological process
Evidence codes: IBA biological aspect of ancestor

The aggregation, arrangement and bonding together of a set of components to form a mitochondrial outer membrane translocase complex.

Genes annotated directly (1):
- AT2G19080 (metaxin-like protein): involved in, IBA

Identifier: GO:0070096
Synonyms: mitochondrion outer membrane translocase complex assembly; TOM complex assembly
Parent terms: is a protein-containing complex assembly; part of outer mitochondrial membrane organization
